Compound: OXFENDAZOLE
Species: Homo sapiens
Database: Probes & Drugs

Targets (6):
- ADORA2A (adenosine A2a receptor): cellular pActivity 5.94
- ALDH1A1 (aldehyde dehydrogenase 1 family member A1): biochemical pActivity 4.42
- CYP3A4 (cytochrome P450 family 3 subfamily A member 4): biochemical pActivity 4.6
- HPGD (15-hydroxyprostaglandin dehydrogenase): biochemical pActivity 4.45
- HSD17B10 (hydroxysteroid 17-beta dehydrogenase 10): biochemical pActivity 4.5
- KDM4E (lysine demethylase 4E): biochemical pActivity 4.45
